Relations of Homo sapiens LRIG3 in MSigDB transcription factor motif sets, through Pathway Commons

LRIG3 has its expression controlled by GATA1.